Organism: Pseudomonas aeruginosa PAO1
Source: Gene Ontology annotations
Aspect: molecular function
Evidence codes: IBA biological aspect of ancestor

Genes annotated directly (1):
- PA4899: enables, IBA

GO term: benzaldehyde dehydrogenase (NAD+) activity
Catalysis of the reaction: benzaldehyde + NAD+ + H2O = benzoate + NADH + H+.
Identifier: GO:0018479
Parent terms: is a aldehyde dehydrogenase (NAD+) activity
